establishment or maintenance of epithelial cell apical/basal polarity
Drosophila melanogaster, Gene Ontology annotations

Any cellular process that results in the specification, formation or maintenance of the apicobasal polarity of an epithelial cell.

Identifier: GO:0045197
Parent terms: is a establishment or maintenance of apical/basal cell polarity
Child terms with annotated genes: establishment of epithelial cell apical/basal polarity (6); maintenance of epithelial cell apical/basal polarity (9)
Aspect: biological process
Evidence codes: IBA biological aspect of ancestor; IC inferred by curator; IDA direct assay; IEP expression pattern; IMP mutant phenotype; IPI physical interaction; NAS non-traceable author statement

Genes annotated directly (18):
- scaf (scarface): involved in, IMP PMID:20379222
- rib (ribbon): involved in, IMP PMID:18585700
- Cont (Contactin): involved in, IC PMID:15459097
- aPKC (atypical protein kinase C): involved in, NAS PMID:11740560; IMP PMID:15302858
- gkt (glaikit): involved in, IMP PMID:15556867
- Csk (C-terminal Src kinase): involved in, IMP PMID:16399076
- baz (bazooka): involved in, IMP PMID:16129788; IBA
- Vps4 (Vacuolar protein sorting 4): involved in, IMP PMID:19194501
- dlg1 (discs large 1): involved in, IBA
- par-6 (par-6): involved in, IMP PMID:11146625; NAS PMID:11740560
- AMPKalpha (AMP-activated protein kinase alpha subunit): involved in, IMP PMID:17486097
- sdt (stardust): involved in, IEP PMID:11740559; IMP PMID:11740559; IPI with crb PMID:11740559; IEP PMID:11740560; 4 more
- Patj (patj): involved in, NAS PMID:18177979
- scrib (scribble): involved in, IBA
- Moe (Moesin): involved in, IMP PMID:12511959; IDA PMID:8666669
- crb (crumbs): involved in, NAS PMID:18177979
- Dhc64C (Dynein heavy chain 64C): involved in, IMP PMID:18208331
- Dg (Dystroglycan): involved in, IMP PMID:12441301; IMP PMID:17355978

Complexes and other annotated entities (1):
- CRUMBS-PALS1-PATJ cell polarity complex: involved in, NAS PMID:18177979

Further genes annotated to more specific terms (11):
DCTN1-p150 Egfr Exo84 pnt Rho1 Rok Shark sqh trol Vps25 yrt
